Organism: Homo sapiens
Source: Alliance of Genome Resources disease annotations
Evidence codes: IAGP association of genotype and phenotype; IEA electronic annotation

Associated genes (1):
- AMBN (ameloblastin): implicated, IAGP | implicated via orthology, IEA based on Ambn (Mmu)

Disease: amelogenesis imperfecta type 1F
An amelogenesis imperfecta that has material basis in homozygous mutation in the ameloblastin gene (AMBN) on chromosome 4q13.
Identifier: DOID:0110065
Synonyms: AI1F; AMBN-RELATED CONDITION; amelogenesis imperfecta, hypoplastic type 1F; amelogenesis imperfecta, hypoplastic type IF; amelogenesis imperfecta type IF
Parent terms: is a autosomal recessive disease; is a amelogenesis imperfecta
